# PMC9573974-DataSheet1.docx-0-Table 1 The Overall Sequence Information Of Paralogues Of Human RIPK1 7 In Ensembl Genome Database RIPK1

Organism: Homo sapiens
Source: Enrichr library Rummagene kinases
Set type: gene sets mined from supplementary tables of open-access papers
Resource: https://rummagene.com/

Genes (51):
ANKK1, ARAF, BRAF, ERBIN, FPGT-TNNI3K, ILK, KSR1, KSR2, LIMK1, LIMK2, LRCH1, LRCH2, LRCH3, LRCH4, LRRC1, LRRC10, LRRC10B, LRRC18, LRRC2, LRRC7, LRRC8A, LRRC8B, LRRC8C, LRRC8D, LRRC8E,
LRRD1, LRRIQ4, MAP3K10, MAP3K11, MAP3K13, MAP3K20, MAP3K21, MAP3K9, MFHAS1, MLKL, MOS, NRBP1, NRBP2, PHLPP1, PHLPP2, PIDD1, RAF1, SCRIB, SHOC2, TESK1, TESK2, TNNI3K, WNK1, WNK2, WNK3,
WNK4

Study: PMC9573974
